Thermomonospora curvata DSM 43183: curated Gene Ontology annotations
Source: UniProt-GOA
Evidence codes: IDA direct assay; ISS sequence or structural similarity

extracellular region (cellular component, GO:0005576)
- esxA (ESAT-6-like protein EsxA): located in, ISS
- esxB (ESAT-6-like protein): located in, ISS

cuprous ion binding (molecular function, GO:1903136)
- Tcur_4811 (Formylglycine-generating enzyme): enables, IDA PMID:27862795; enables, IDA PMID:26403223

formylglycine-generating oxidase activity (molecular function, GO:0120147)
- Tcur_4811: enables, IDA PMID:27862795; enables, IDA PMID:26403223

post-translational protein modification (biological process, GO:0043687)
- Tcur_4811: involved in, IDA PMID:27862795; involved in, IDA PMID:26403223

protein oxidation (biological process, GO:0018158)
- Tcur_4811: involved in, IDA PMID:27862795; involved in, IDA PMID:26403223
